Organism: Homo sapiens
Source: DSigDB
Evidence: text mining of abstracts

Genes named with it (123):
- AATF (apoptosis antagonizing transcription factor): PMID 20618979, 24351559, 20423156, 21548544, 21243404, 23562784
- ABCA1 (ATP binding cassette subfamily A member 1): PMID 21784148, 21112631, 24552478, 25004251, 20339114, 20637780
- ABCC2 (ATP binding cassette subfamily C member 2): PMID 23052202, 24091636, 24391030, 22197475, 20584751, 24041618
- ACHE (acetylcholinesterase (Yt blood group)): PMID 22294918, 21898718, 24517892, 21839772, 20376865, 21440049
- ALB (albumin): PMID 23142528, 22920650, 24949945, 22123336, 24748739, 23833443
- APEX1 (apurinic/apyrimidinic endodeoxyribonuclease 1): PMID 24128852, 24190502, 21782832, 22193621, 22193621, 21235219
- AQP7 (aquaporin 7): PMID 19733843, 22350764, 23358330, 20666225, 20666225, 23563754
- AS3MT (arsenite methyltransferase): PMID 23123458, 22432292, 20138265, 21934131, 21934131, 22575231
- ASRGL1 (asparaginase and isoaspartyl peptidase 1): PMID 22028786, 24949945, 24741193, 20122981, 24620584
- ATP1B1 (ATPase Na+/K+ transporting subunit beta 1): PMID 20981284, 21063813, 22115439, 21188475, 21447319, 20507177
- ATP8A2 (ATPase phospholipid transporting 8A2): PMID 23204110, 21357385, 21188475, 22265774, 23660018, 21513725
- AURKB (aurora kinase B): PMID 22712679, 24278533, 20138707, 24710492, 22987115, 24473091
- BCL2 (BCL2 apoptosis regulator): PMID 20083129, 22238507, 22949821, 23229538, 23117066, 20403207
- BCL2L1 (BCL2 like 1): PMID 23770046, 21040711, 20830294, 22753750, 20336670
- BCR (BCR activator of RhoGEF and GTPase): PMID 22349399, 22885595, 20951858, 21871633, 20495908, 20875546
- CASP3 (caspase 3): PMID 22314828, 22591283, 22591283, 23121984, 20079407, 20507870
- CASP9 (caspase 9): PMID 24870979, 23219847, 23681673, 21846841, 20830294, 22753750
- CBL (Cbl proto-oncogene): PMID 22521957, 23276653, 22285432, 24446304, 21033247
- CDCA7L (cell division cycle associated 7 like): PMID 19733843, 25005685, 22959928, 20937726, 22230260
- CDH2 (cadherin 2): PMID 21321321, 24816914, 24444534, 22330421, 22330421
- CDKN2A (cyclin dependent kinase inhibitor 2A): PMID 22466225, 24334456, 24334456, 21040761, 22733434, 21321321
- CDT1 (chromatin licensing and DNA replication factor 1): PMID 23542460, 21918036, 21918036, 23052202, 23052202, 23358330
- CEBPZ (CCAAT enhancer binding protein zeta): PMID 22959511, 22959511, 23954561, 22959463, 23221991, 21145380
- CFB (complement factor B): PMID 24844225, 24762567, 24660867, 24868464, 20174789
- CHUK (component of inhibitor of nuclear factor kappa B kinase complex): PMID 20159942, 22988968, 22824620, 24361962, 20516118, 21033247
- COX8C (cytochrome c oxidase subunit 8C): PMID 24734953, 24334605, 23221991, 23892647, 24448467
- CYCS (cytochrome c, somatic): PMID 24250680, 23121984, 24164099, 23974983, 22539622, 20371363
- CYGB (cytoglobin): PMID 22963862, 22680237, 24202448, 21846841, 25065748
- CYLD (CYLD lysine 63 deubiquitinase): PMID 24370695, 20875700, 22175878, 23276789, 23763125, 24745226
- CYP2B6 (cytochrome P450 family 2 subfamily B member 6): PMID 24349563, 21621526, 22680237, 22680237, 20353797, 24446304
- CYP2C8 (cytochrome P450 family 2 subfamily C member 8): PMID 24349563, 22535251, 22535251, 21621526, 22680237, 22680237
- DDR2 (discoidin domain receptor tyrosine kinase 2): PMID 22937241, 20235151, 21195159, 21755304, 23100159, 22532027
- DECR1 (2,4-dienoyl-CoA reductase 1): PMID 24861149, 23266413, 22987115, 21854796, 24868464, 22868225
- DNER (delta/notch like EGF repeat containing): PMID 22509582, 22079187, 23276789, 23571113, 24967645, 20630558
- DNMT1 (DNA methyltransferase 1): PMID 20978746, 22558281, 22963837, 21247820, 23665909, 22382075
- EDN1 (endothelin 1): PMID 22245594, 22245594, 22245594, 23650128, 23152186, 23143785
- EGFR (epidermal growth factor receptor): PMID 22446113, 23297824, 21649584, 21040711, 22532027, 20043101
- EPHB2 (EPH receptor B2): PMID 21040761, 25004251, 20045430, 22120617, 23100159, 23591579
- EPHX1 (epoxide hydrolase 1): PMID 23409951, 23409951, 22680237, 23159782, 25065748
- ESR1 (estrogen receptor 1): PMID 20842677, 22558281, 20598115, 24068038, 21964460
- F9 (coagulation factor IX): PMID 20587388, 21788063, 21034764, 21034764, 20144955, 20144955
- FGD1 (FYVE, RhoGEF and PH domain containing 1): PMID 24933913, 22349403, 22078370, 21145164, 24184375, 21377723
- GCK (glucokinase): PMID 21849152, 23789648, 23603037, 23276653, 23143785
- GCLM (glutamate-cysteine ligase modifier subunit): PMID 19845016, 20159942, 21972493, 22683347, 23376440
- GINS1 (GINS complex subunit 1): PMID 23392932, 20050688, 24831965, 23392890, 24456662
- GLRX (glutaredoxin): PMID 24205341, 19936779, 19936779, 20960080, 23138651, 19896490
- GOSR1 (golgi SNAP receptor complex member 1): PMID 24239724, 20045512, 22440634, 22283150, 22339537, 22293942
- GPX1 (glutathione peroxidase 1): PMID 21490070, 20740275, 24478546, 24025636, 24114904, 22080035
- GSTK1 (glutathione S-transferase kappa 1): PMID 22136492, 20045512, 23836391, 20719385, 24391030, 21877223
- GSTT1 (glutathione S-transferase theta 1): PMID 20705574, 25101770, 23159782, 21798077, 22045430, 22306368
- HBB (hemoglobin subunit beta): PMID 21394736, 23099976, 20619443, 24949461, 25049689, 22778508
- HEBP1 (heme binding protein 1): PMID 22975029, 22914984, 21809430, 20699118, 22155346, 22155346
- HFE (homeostatic iron regulator): PMID 24552053, 22000059, 21879854, 20696457, 24021674, 21776218
- HLA-DMA (major histocompatibility complex, class II, DM alpha): PMID 23873446, 22536187, 21882532, 23647118, 22257141, 23122191
- HMOX1 (heme oxygenase 1): PMID 22700541, 20708634, 20708634, 21809430, 21809430, 22155346
- HPD (4-hydroxyphenylpyruvate dioxygenase): PMID 24907016, 21454520, 24164099, 22778276, 22123336, 23836391
- HSD17B6 (hydroxysteroid 17-beta dehydrogenase 6): PMID 22628173, 24868464, 23871787, 24970285, 22057044
- HSPA4 (heat shock protein family A (Hsp70) member 4): PMID 22476080, 22827573, 21703980, 20167112, 22956628, 23603382
- HSPA5 (heat shock protein family A (Hsp70) member 5): PMID 24349563, 22425709, 23494705, 23954561, 22959463, 21145380
- IFNA1 (interferon alpha 1): PMID 21673346, 20339924, 20843137, 24361962, 20940111, 22938487
- IGFBP1 (insulin like growth factor binding protein 1): PMID 24090629, 24303053, 25048913, 25048913, 22426358, 22771847
- IGHV3-16 (immunoglobulin heavy variable 3-16 (non-functional)): PMID 20705574, 25101770, 23159782, 21798077, 19914269, 22045430
- IGLL1 (immunoglobulin lambda like polypeptide 1): PMID 21537922, 22690182, 24129213, 22698682, 22833016, 23097256
- IGLL2P (immunoglobulin lambda like polypeptide 2, pseudogene): PMID 23505526, 24760657, 21780702, 24836887, 22908659
- IL10 (interleukin 10): PMID 24754514, 24490651, 21649584, 22370793, 20843137, 21357384
- IL13 (interleukin 13): PMID 24334605, 23290880, 21281968, 22321510, 22683347
- IL2 (interleukin 2): PMID 23052575, 23052575, 22370793, 22370793, 20339924, 20339924
- IL4 (interleukin 4): PMID 22370793, 22370793, 24218229, 20843137, 22321510, 22683347
- IL6 (interleukin 6): PMID 24140498, 24830721, 20045430, 22883023, 22465848, 20843137
- INS (insulin): PMID 23265083, 23772150, 22104380, 22354675, 24898714, 24671621
- KCNJ3 (potassium inwardly rectifying channel subfamily J member 3): PMID 20107271, 21871723, 20846789, 20390857, 20688429
- KEAP1 (kelch like ECH associated protein 1): PMID 23589329, 21820459, 23188707, 20805060, 20805060, 24751969
- KLK8 (kallikrein related peptidase 8): PMID 20532380, 24593923, 24792412, 21914522, 21605854
- LDHA (lactate dehydrogenase A): PMID 22569360, 21035168, 24894442, 23582669, 23407303, 24114904
- LNPEP (leucyl and cystinyl aminopeptidase): PMID 22483914, 24114185, 20882338, 23651453, 24114904, 20211736
- MAPK3 (mitogen-activated protein kinase 3): PMID 21112631, 24351557, 24351557, 23219847, 21971544, 23664956
- MAPK8 (mitogen-activated protein kinase 8): PMID 20829427, 22526373, 21621526, 22696236, 24351557, 23219847
- MMD (monocyte to macrophage differentiation associated): PMID 22257141, 23122191, 22805986, 23549402, 24338963, 21601359
- MMP2 (matrix metallopeptidase 2): PMID 21195159, 21195159, 21827493, 23137061, 23052196
- MMP9 (matrix metallopeptidase 9): PMID 24768856, 23232971, 22011395, 20056578, 24351558, 22015448
- MPO (myeloperoxidase): PMID 21394736, 23603147, 22189375, 24082737, 23686790, 20732340
- MTHFR (methylenetetrahydrofolate reductase): PMID 23123153, 24384392, 20532609, 22747749, 20670920
- MTOR (mechanistic target of rapamycin kinase): PMID 24278533, 23297824, 22869613, 21803735, 22215663, 20943951
- MTR (5-methyltetrahydrofolate-homocysteine methyltransferase): PMID 24715660, 22056124, 23799061, 20532609, 20670920
- NFKB1 (nuclear factor kappa B subunit 1): PMID 20159942, 20375080, 19945496, 20420878, 20516118, 21033247
- NLK (nemo like kinase): PMID 20696069, 24834823, 22115439, 20061215, 21550362
- NR3C1 (nuclear receptor subfamily 3 group C member 1): PMID 21784148, 22960421, 23458687, 24218149, 24276371
- NSG1 (neuronal vesicle trafficking associated 1): PMID 21815631, 21982800, 21565247, 23104429, 20375080, 20869459
- OPTN (optineurin): PMID 24140498, 20138707, 21503876, 21503876, 23408639, 22293942
- PAH (phenylalanine hydroxylase): PMID 19255862, 24189653, 24995638, 19903567, 20045551, 20353797
- PARP2 (poly(ADP-ribose) polymerase 2): PMID 20153345, 24634002, 21145380, 22181980, 20830294, 24157283
- PDS5B (PDS5 cohesin associated factor B): PMID 21174981, 24472712, 23077797, 25004251, 20655589, 20174789
- PLAU (plasminogen activator, urokinase): PMID 24061648, 23591579, 23954561, 23892647, 21911445
- PLXNA3 (plexin A3): PMID 21122867, 21040761, 23886800, 23608750, 24013868, 23861340
- PML (PML nuclear body scaffold): PMID 21454520, 24164099, 21098080, 21921037, 22056243, 23509325
- POLD4 (DNA polymerase delta 4, accessory subunit): PMID 21112631, 20681668, 23591579, 24351557, 23664956, 24281075
- PRAM1 (PML-RARA regulated adaptor molecule 1): PMID 21681674, 24190887, 22342767, 24430359, 24454695, 21422471
- PRDX2 (peroxiredoxin 2): PMID 22489166, 21173536, 22426003, 23900946, 24868464, 24831965
- PRDX5 (peroxiredoxin 5): PMID 21266075, 24853282, 20138079, 23384038, 21069141, 22868225
- RARA (retinoic acid receptor alpha): PMID 24164099, 22056243, 23509325, 20609355, 22586354, 21422471
- REXO1L1P (REXO1 like 1, pseudogene): PMID 24082737, 23688730, 24091382, 21875791, 24114904, 23266413
- RNASEH2A (ribonuclease H2 subunit A): PMID 21554949, 20045430, 23603059, 23591579, 22696236, 20654705
- ROS1 (ROS proto-oncogene 1, receptor tyrosine kinase): PMID 23584426, 24250680, 24259294, 21308489, 19437134, 24413338
- SERPINA1 (serpin family A member 1): PMID 25101770, 21798077, 19914269, 19914269, 22306368, 22401947
- SETD2 (SET domain containing 2, histone lysine methyltransferase): PMID 24391088, 24413338, 21687637, 22859221, 24188932, 22872060
- SLC17A5 (solute carrier family 17 member 5): PMID 23833443, 21983427, 23537727, 24741193, 19932728, 20122981
- SLC25A20 (solute carrier family 25 member 20): PMID 21777934, 24003594, 22947180, 22245511, 21708234, 23600209
- SLC26A1 (solute carrier family 26 member 1): PMID 22155346, 20473585, 20473585, 20723231, 23482871, 22535251
- SLC7A1 (solute carrier family 7 member 1): PMID 22465959, 21848401, 21443007, 24699829, 24695237, 20876158
- SOD1 (superoxide dismutase 1): PMID 22465959, 24754521, 21443007, 21253489, 23052575, 21173536
- SRM (spermidine synthase): PMID 24028666, 20586491, 24626399, 20226225, 23343988, 24079539
- STAT3 (signal transducer and activator of transcription 3): PMID 22696236, 22696236, 24434654, 24582688, 22015448, 23255093
- STS (steroid sulfatase): PMID 23554953, 22720634, 22562211, 22125913, 23666632, 23132657
- TNF (tumor necrosis factor): PMID 24675094, 24140498, 20045430, 21914527, 24593923, 21357384
- TP53 (tumor protein p53): PMID 21756780, 21976018, 23524579, 22466225, 24391088, 21454520
- TPM3 (tropomyosin 3): PMID 23917727, 22555517, 22555517, 22555517, 22555517, 21867644
- TRAPPC9 (trafficking protein particle complex subunit 9): PMID 22771352, 20601988, 19837403, 24881398, 21982028, 21970163
- TSC1 (TSC complex subunit 1): PMID 20514360, 22466225, 23073540, 22843710, 23872714, 23271742
- TXN (thioredoxin): PMID 24973027, 21188475, 23192986, 23086594, 22936492, 21476346
- UBL4A (ubiquitin like 4A): PMID 21669162, 24114904, 21749826, 21864513, 22229868
- VCAM1 (vascular cell adhesion molecule 1): PMID 23757599, 23761297, 22534204, 22465848, 22422340
- VEGFA (vascular endothelial growth factor A): PMID 23643801, 24664213, 23009795, 20232614, 21750348, 22664115
- WDTC1 (WD and tetratricopeptide repeats 1): PMID 22265774, 22266671, 22426003, 22480264, 20457661, 20356860

Compound: ARSENIC
